Organism: Mus musculus
Source: Enrichr library MGI Mammalian Phenotype Level 4 2024
Set type: genes associated with a phenotype
Resource: http://www.informatics.jax.org/

Genes (29):
Foxc1, Adamts3, MORC2, H13, Gfra1, Cirsr, Traf6, Trim45, Ssr2, Pdzk1, Gata3, Bmp4, Dlg1, Myo9a, Rala, Chtop, Osr1, Lamc1, Tcf7l2, Mybphl, Psph, Flvcr2, Mycn, Anks6, Amer1,
Fut8, Inhba, Lzts2, Fgf10

Set: Abnormal Wolffian Duct Morphology MP:0003827
